Organism: Mus musculus
Source: PANTHER Pathway, Enrichment Map gene sets
Note: members projected from human orthologs

Genes (28):
- Elk1 (ETS transcription factor ELK1)
- Fos (Fos proto-oncogene, AP-1 transcription factor subunit)
- Igf1 (insulin-like growth factor 1)
- Igf1r (insulin-like growth factor I receptor)
- Igf2 (insulin-like growth factor 2)
- Igf2r (insulin-like growth factor 2 receptor)
- Ins2 (insulin II)
- Insr (insulin receptor)
- Insrr (insulin receptor-related receptor)
- Irs1 (insulin receptor substrate 1)
- Irs2 (insulin receptor substrate 2)
- Irs4 (insulin receptor substrate 4)
- Map2k1 (mitogen-activated protein kinase kinase 1)
- Map2k2 (mitogen-activated protein kinase kinase 2)
- Map2k3 (mitogen-activated protein kinase kinase 3)
- Mapk1 (mitogen-activated protein kinase 1)
- Mapk3 (mitogen-activated protein kinase 3)
- Raf1 (Raf1 proto-oncogene, serine/threonine kinase)
- Rasa1 (RAS p21 protein activator 1)
- Rps6ka1 (ribosomal protein S6 kinase A1)
- Rps6ka2 (ribosomal protein S6 kinase A2)
- Rps6ka3 (ribosomal protein S6 kinase A3)
- Rps6ka4 (ribosomal protein S6 kinase A4)
- Rps6ka5 (ribosomal protein S6 kinase A5)
- Rps6ka6 (ribosomal protein S6 kinase A6)
- Rps6kb2 (ribosomal protein S6 kinase B2)
- Sos1 (SOS Ras/Rac guanine nucleotide exchange factor 1)
- Sos2 (SOS Ras/Rho guanine nucleotide exchange factor 2)

Pathway: Insulin IGF pathway-mitogen activated protein kinase kinase MAP kinase cascade
Identifier: P00032
